Gene set: TG(20:0/18:1(11Z)/20:5(5Z,8Z,11Z,14Z,17Z))
Species: Homo sapiens
Database: Harmonizome dataset HMDB Metabolites of Enzymes
Link: http://www.hmdb.ca/metabolites/HMDB45733
Set type: metabolite
Association: protein-metabolite associations by manual literature curation
Measurement: association by literature curation

Genes (34):
APOA1, APOA4, APOA5, APOB, APOC3, APOE, CD36, CEL, CES1, CETP, CPT1A, CPT1B, CPT2, DGAT1, DGAT2, LIPA, LIPC, LIPE, LIPF, LIPG, LPL, MGLL, MOGAT1, MOGAT2, MOGAT3,
MTTP, P4HB, PLB1, PNLIP, PNLIPRP1, PNLIPRP2, PNPLA3, PNPLA4, SLC27A1
